Organism: Mus musculus
Source: miEAA, miRTarBase mature

microRNAs (13):
- mmu-miR-129-1-3p
- mmu-miR-129-2-3p
- mmu-miR-1949
- mmu-miR-1b-5p
- mmu-miR-3059-5p
- mmu-miR-3063-3p
- mmu-miR-3082-3p
- mmu-miR-3102-3p
- mmu-miR-342-3p
- mmu-miR-466f-3p
- mmu-miR-467f
- mmu-miR-669f-3p
- mmu-miR-686

microRNA set: Tfcp2l1
